negative regulation of plasma cell differentiation (GO:1900099)
Rattus norvegicus, miEAA, GO Annotations indirect mature

microRNAs (1):
rno-miR-127-3p
